laryngeal disease
Caenorhabditis elegans, Alliance of Genome Resources disease annotations

Pathological processes involving any part of the LARYNX which coordinates many functions such as voice production, breathing, swallowing, and coughing.

Identifier: DOID:786
Synonyms: laryngeal diseases; larynx disease; larynx diseases
Parent terms: is a Otorhinolaryngologic Diseases; is a upper respiratory tract disease
Child terms with annotated genes: Vocal Cord Paralysis (1); Laryngeal Neoplasms (27); Voice Disorders (9)
Evidence codes: IEA electronic annotation

Associated genes (11):
- ercc-1 (ERCC1-like central domain-containing protein): implicated via orthology, IEA based on ERCC1 (Hsa)
- F56A4.3 (GST N-terminal domain-containing protein): marker via orthology, IEA based on GSTP1 (Hsa)
- F56A4.4 (GST N-terminal domain-containing protein): marker via orthology, IEA based on GSTP1 (Hsa)
- gst-1 (Glutathione S-transferase P): marker via orthology, IEA based on GSTP1 (Hsa)
- gst-10 (Glutathione S-transferase P 10;glutathione transferase): marker via orthology, IEA based on GSTP1 (Hsa)
- gst-23 (Glutathione S-transferase): marker via orthology, IEA based on GSTP1 (Hsa)
- gst-25 (Glutathione S-transferase): marker via orthology, IEA based on GSTP1 (Hsa)
- gst-41 (glutathione transferase): marker via orthology, IEA based on GSTP1 (Hsa)
- K03B8.6 (uncharacterized protein): marker via orthology, IEA based on MMP9 (Hsa)
- let-23 (Receptor tyrosine-protein kinase let-23;receptor protein-tyrosine kinase): marker via orthology, IEA based on EGFR (Hsa)
- Y45G12C.3 (GST N-terminal domain-containing protein): marker via orthology, IEA based on GSTP1 (Hsa)

Further genes annotated to more specific terms (34):
- sek-6 (mitogen-activated protein kinase kinase)
- xpg-1 (XPG (Xeroderma Pigmentosum group G) DNA repair gene homolog)
- ctl-3 (Catalase)
- cho-1 (High-affinity choline transporter 1)
- tbb-4 (Tubulin beta-4 chain)
- ctl-2 (Peroxisomal catalase 1)
- adah-1 (adenosine deaminase)
- ent-7 (Equilibrative Nucleoside Transporter (ENT) Family)
- zmp-5 (Peptidase metallopeptidase domain-containing protein)
- mkk-4 (MAP kinase kinase mkk-4)
- set-16 (PHD-type domain-containing protein)
- plc-3 (1-phosphatidylinositol 4,5-bisphosphate phosphodiesterase gamma plc-3)
- tcab-1 (WD_REPEATS_REGION domain-containing protein)
- pes-1 (Forkhead box protein pes-1)
- ent-1 (Equilibrative nucleoside transporter 3)
- mlh-1 (DNA mismatch repair protein S5 domain-containing protein)
- ent-4 (Equilibrative nucleoside transporter 1)
- ben-1 (Tubulin beta chain)
- cki-2 (Cyclin-dependent kinase inhibitor domain-containing protein)
- csb-1 (DNA repair and recombination protein RAD54-like)
- cdc-73 (Cell division cycle protein 73)
- msh-2 (DNA mismatch repair proteins mutS family domain-containing protein)
- F53H4.6 (DNA repair and recombination protein RAD54-like)
- ent-5 (Equilibrative nucleoside transporter 1)
- F15E6.6 (Xanthine dehydrogenase)
- xdh-1 (xanthine dehydrogenase)
- tbb-1 (Tubulin beta chain)
- trf-2 (MATH domain-containing protein)
- ent-3 (Equilibrative Nucleoside Transporter)
- gad-3 (putative aldehyde oxidase gad-3)
- ent-2 (Equilibrative nucleoside transporter 3)
- ubr-5 (E3 ubiquitin-protein ligase UBR5)
- gpx-3 (Glutathione peroxidase 3)
- ctl-1 (Catalase-2)
